# cartilage condensation

Organism: Bos taurus
Source: Gene Ontology annotations
Aspect: biological process
Evidence codes: ISS sequence or structural similarity

The condensation of mesenchymal cells that have been committed to differentiate into chondrocytes.

Genes annotated directly (1):
- SULF1 (sulfatase 1): involved in, ISS

Identifier: GO:0001502
Parent terms: is a cell aggregation; part of skeletal system morphogenesis; part of cartilage development
